SMURF2
Homo sapiens, miEAA, NPInter mature

microRNAs (58):
hsa-miR-216a-3p, hsa-miR-3145-3p, hsa-miR-3121-3p, hsa-miR-656-3p, hsa-miR-511-5p, hsa-miR-3681-3p, hsa-miR-518c-3p, hsa-miR-302b-3p, hsa-miR-1299, hsa-miR-103a-2-5p, hsa-miR-561-3p, hsa-miR-122-3p, hsa-miR-1264, hsa-miR-3160-3p, hsa-miR-27a-3p, hsa-miR-646, hsa-miR-200b-3p, hsa-miR-500b-5p, hsa-miR-107, hsa-miR-203a-3p, hsa-miR-4291, hsa-miR-1301-3p, hsa-miR-221-3p, hsa-miR-5590-3p, hsa-miR-195-3p,
hsa-miR-302d-3p, hsa-miR-200c-3p, hsa-miR-15a-3p, hsa-miR-619-3p, hsa-miR-659-3p, hsa-miR-429, hsa-miR-16-1-3p, hsa-miR-502-3p, hsa-miR-424-3p, hsa-miR-15b-3p, hsa-miR-4280, hsa-miR-199a-3p, hsa-miR-1244, hsa-miR-1179, hsa-miR-330-3p, hsa-miR-924, hsa-miR-595, hsa-miR-1207-3p, hsa-miR-6838-5p, hsa-miR-27b-3p, hsa-miR-362-3p, hsa-miR-498-5p, hsa-miR-4310, hsa-miR-500a-3p, hsa-miR-338-3p,
hsa-miR-497-3p, hsa-miR-875-3p, hsa-miR-3129-5p, hsa-miR-326, hsa-miR-127-3p, hsa-miR-503-5p, hsa-miR-199b-3p, hsa-miR-128-3p
